Organism: Xenopus tropicalis
Source: Alliance of Genome Resources disease annotations
Evidence codes: IEA electronic annotation

Associated genes (1):
- adam22 (ADAM metallopeptidase domain 22): implicated via orthology, IEA based on ADAM22 (Hsa)

Disease: developmental and epileptic encephalopathy 61
A developmental and epileptic encephalopathy that has material basis in homozygous or compound heterozygous mutation in the ADAM22 gene on chromosome 7q21.
Identifier: DOID:0080434
Synonyms: ADAM22-RELATED CONDITION; DEE61; early infantile epileptic encephalopathy 61; EIEE61
Parent terms: is a early infantile epileptic encephalopathy; is a autosomal recessive disease; is a developmental and epileptic encephalopathy
